Organism: Homo sapiens
Source: ChEA3 tissue library, upper GI
Content: genes co-expressed with the factor in samples of this tissue

Co-expressed genes (300):
HSPE1P3, C1QL4, PPIAP9, FAM201B, SLC25A5P5, GOLGA8K, RANP1, HOXD11, CRYBB2, PSPHP1, ABHD17AP4, HOXD12, AC078899.1, MYBL2, CHCHD2P8, DUSP5P1, RP11-500M8.7, CYP2F2P, LHX3, OXCT2, SLC9A3P2, VOPP1, CCT5, PPIAL4C, PKM,
SRP9P1, NEK2P4, GEMIN8P4, SSTR5, RP5-850E9.3, YBX1P2, XRCC6, FOXM1, RP5-961K14.1, BNIP3P11, MSN, XRCC6P2, RP4-738P11.4, SPANXA1, SPANXA2, ALX4, PDIA3, FSCN1, ULBP3, KRT18P28, AC018641.7, TIGD3, HMX1, EIF5A, SH2D2A,
KLK6, SSU72L5, G6PD, MTX1LP, IQCJ-SCHIP1, RPL9P29, GOT2, PFN1, RP11-216L13.21, RBMXP2, GTF2IP5, CCT5P2, HMGA1P8, VAX2, HDGF, NUTM2F, EGFR, PSMD2, GAPDHP38, INHA, KRT74, TAS2R38, CHCHD2, SPANXC, PRR25,
LDHA, YWHAZP2, HTR6, ST13P12, EIF4H, TPX2, MCM7, NCAPD2, RPS4XP3, RP4-641G12.4, ALG1L6P, ESPNL, SSU72L2, HNRNPA1P8, ACTG1P24, TAGLN2, SCD, RP11-262H14.5, IMPDH1P6, ANLN, ANXA2P1, ANKRD63, TSSK6, RP11-5P18.10, KLK14,
H2BW1, PKMP5, RP11-989E6.13, ARF3, LMNB1, FASN, DARS2, YBX1, HOXC10, HNRNPA3P10, GAPDHP69, AC090945.1, RP11-761N21.2, RPN2, ALPP, LPCAT1, KRT8P32, EN1, HOXD13, YWHAG, KRT8P48, RP1-15D7.1, AL021546.6, TEX19, RP11-550F7.1,
LL0XNC01-116E7.4, CCT3, SPANXD, EEF1A1P16, MCM4, TLX1, KPNA2, KRT9, POLD2P1, KRT8P14, GAPDHP65, CDC25B, POTEKP, MMP14, PLK1, NAP1L4P2, AHCY, HNRNPA1P59, SENP3-EIF4A1, ISY1-RAB43, PRPS1P2, GJA3, MT-CO1, CDH3, PAX7,
NUP210, RANGAP1, RP11-293I14.2, HOXC9, CS, KLK9, TPM3, CPA5, FIBCD1, RP11-603B24.2, HOXC13, KCNJ5-AS1, NECAB2, RP11-540B6.2, RP13-88F20.1, AC007679.1, CTD-2060C23.1, PADI3, PCNPP1, ARTN, CDC42P3, GAPDH, HNRNPA1P28, MCM2, DAMA-236L13.20,
WNT7B, EIF4A1P7, EIF3B, VAV2, POTEF, CAPN1, KDM1A, LGALS3BP, HNRNPA3P1, HSPD1, RP11-244F12.1, CHCHD2P2, HOXD9, UGT1A2P, IRAK1, NSUN2, FAM53A, RP11-34P13.16, GAPDHP58, RP11-819M15.2, UGT1A6, RANP6, ACTL8, RP11-447H19.1, KRT18P65,
SF3B3, CSE1L, MYOF, VSTM5, WNT3A, TPI1P2, RP11-146E13.5, USP17L1, TUBB2BP1, RPSAP76, EIF4G1, CCT6A, HNRNPA1P26, TIMCCP1, DEFB126, HSPE1-MOB4, UCN2, VSX2, CYCSP39, OR7C2, CTSZ, ACTBP1, ST13P4, KRT7, TPD52L2,
EIF3C, MYH9, RP11-598P20.3, RP11-564C24.1, RFWD3, SAPCD2, AC096582.9, TSSK5P, GARS1, SLC3A2, EVX1, KRT8P5, ATP1B3P1, AJUBA, KRT8P8, RP11-895M11.2, SURF4, ATP5F1B, OLR1, COL17A1, ANXA2P3, NUP188, XRCC6P5, PSPH, TVP23C-CDRT4,
FERMT1, TUBB4B, RP11-571M6.15, ANKRD52, IGFL1P1, TP53TG5, UBQLN4P1, ZNF488, EEF1A2, OFD1P1Y, ZNF572, ST13P3, ITGB4, RP11-57B24.1, WNT8B, PXN, UGT1A3, PRKDC, KRT8P13, CTC-308K20.3, AP000349.1, AP000349.2, HSP90AB1, ALDOA, KRT87P,
CDK2AP2P2, SUMF2, XRCC6P3, NRG1, RPS20P2, PRNP, RP11-61N20.3, SUPT16H, SLC39A1, TOMM34, PHKG1P2, CTD-3074O7.11, PGAM1, SLC7A8, LAMP1, SPR, RP11-766H1.1, EEF1E1P1, POM121, RRM1, USB1, RP11-390G14.1, MATN3, CTB-52I2.4, RP11-651P23.4

Transcription factor: ZNF280A (zinc finger protein 280A)
